# pupal development

Organism: Drosophila melanogaster
Source: Gene Ontology annotations
Aspect: biological process
Evidence codes: IMP mutant phenotype; TAS traceable author statement

The process whose specific outcome is the progression of the pupa over time, from its formation to the mature structure. The pupa is a dormant life stage interposed between the larval and the adult stages in insects that undergo a complete metamorphosis.

Genes annotated directly (9):
- Patj (patj): involved in, IMP PMID:22791898
- Mdh2 (Malate dehydrogenase 2): involved in, IMP PMID:20063412
- sit (stuck in traffic): involved in, IMP PMID:27326933
- ft (fat): involved in, IMP PMID:23667559
- MED24 (Mediator complex subunit 24): involved in, IMP PMID:20063412
- Su(dx) (Suppressor of deltex): involved in, IMP PMID:12648496
- Trf2 (TATA box binding protein-related factor 2): involved in, IMP PMID:17948312
- bs (blistered): involved in, IMP PMID:9550715
- ash2 (absent, small, or homeotic discs 2): involved in, TAS PMID:12626737; IMP PMID:23197473

Further genes annotated to more specific terms (10):
- Gld (Glucose dehydrogenase)
- CG33557 (uncharacterized protein)
- jb (jean-baptiste)
- tap (target of Poxn)
- shd (shade)
- crc (cryptocephal)
- ftz-f1 (ftz transcription factor 1)
- Cyp18a1 (Cytochrome P450 18a1)
- Blimp-1 (Blimp-1)
- Ude (Uracil-DNA degrading factor)

Identifier: GO:0035209
Parent terms: is a instar larval or pupal development
Child terms with annotated genes: pupal chitin-based cuticle development (1); pupation (9)
